Organism: Gallus gallus
Source: Gene Ontology annotations
Aspect: molecular function
Evidence codes: IEA electronic annotation; ISS sequence or structural similarity

Genes annotated directly (3):
- BMP2 (bone morphogenetic protein 2): enables, IEA
- PTPA: enables, IEA
- ITGA1 (integrin subunit alpha 1): enables, IEA; ISS

Further genes annotated to more specific terms (15):
- A0A8V0XYB6
- AMBRA1 (autophagy and beclin 1 regulator 1)
- B3GAT3 (beta-1,3-glucuronyltransferase 3)
- CALM1 (calmodulin 1)
- GNA12 (G protein subunit alpha 12)
- HSP90AB1 (heat shock protein 90 alpha family class B member 1)
- PHACTR4
- PPP2R5A
- PPP2R5D
- PPP2R5E
- PPP4R3A
- PPP4R3B
- SLC39A10 (solute carrier family 39 member 10)
- TIPRL (TOR signaling pathway regulator)
- VCAN (versican)

GO term: phosphatase activator activity
Binds to and increases the activity of a phosphatase.
Identifier: GO:0019211
Parent terms: is a enzyme activator activity; is a phosphatase regulator activity
Child terms with annotated genes: protein phosphatase activator activity (16)
